Childhood Diffuse Large Cell Lymphoma
Homo sapiens, DisGeNET, all sources

UMLS: C0278840
Class: Neoplastic Process

Score 0.1 to 0.3 (1):
BCL6

Score below 0.1, mostly text-mined (38):
- BCL2 (BCL2 apoptosis regulator)
- CDKN2A (cyclin dependent kinase inhibitor 2A)
- PAX5 (paired box 5)
- TP53 (tumor protein p53)
- UHMK1 (U2AF homology motif kinase 1)
- CCND1 (cyclin D1)
- MME (membrane metalloendopeptidase)
- MYC (MYC proto-oncogene, bHLH transcription factor)
- BCL3 (BCL3 transcription coactivator)
- NBEAP1 (neurobeachin pseudogene 1)
- PRDM1 (PR/SET domain 1)
- CD14 (CD14 molecule)
- CD19 (CD19 molecule)
- MS4A1 (membrane spanning 4-domains A1)
- TNFRSF8 (TNF receptor superfamily member 8)
- CDK2 (cyclin dependent kinase 2)
- CDK4 (cyclin dependent kinase 4)
- IGH (immunoglobulin heavy locus)
- ITGAX (integrin subunit alpha X)
- MLH1 (mutL homolog 1)
- MSH2 (mutS homolog 2)
- MTAP (methylthioadenosine phosphorylase)
- ABCB1 (ATP binding cassette subfamily B member 1)
- PIM1 (Pim-1 proto-oncogene, serine/threonine kinase)
- REL (REL proto-oncogene, NF-kB subunit)
- SELL (selectin L)
- SLC7A4 (solute carrier family 7 member 4)
- STAT3 (signal transducer and activator of transcription 3)
- TP73 (tumor protein p73)
- TYMS (thymidylate synthetase)
- CDR3 (Cerebellar degeneration-related autoantigen-3)
- PDLIM7 (PDZ and LIM domain 7)
- TBC1D9 (TBC1 domain family member 9)
- IGHV3-69-1 (immunoglobulin heavy variable 3-69-1 (pseudogene))
- RTEL1 (regulator of telomere elongation helicase 1)
- KRT20 (keratin 20)
- ARHGAP24 (Rho GTPase activating protein 24)
- H3P10 (H3 histone pseudogene 10)
